GO term: superoxide dismutase activity
Species: Aspergillus nidulans FGSC A4
Database: Gene Ontology annotations
Description: Catalysis of the reaction: 2 superoxide + 2 H+ = O2 + H2O2.
Identifier: GO:0004784
Synonyms: superoxide:superoxide oxidoreductase activity
Parent terms: is a antioxidant activity; is a oxidoreductase activity, acting on superoxide radicals as acceptor
Aspect: molecular function
Evidence codes: IBA biological aspect of ancestor; IEA electronic annotation; ISS sequence or structural similarity

Genes annotated directly (4):
- sod2 (superoxide dismutase sodB): enables, IBA; IEA
- ANIA_00785 (superoxide dismutase sodM): enables, IBA; IEA
- ANIA_01131 (putative cytosolic Cu/Zn superoxide dismutase): enables, IEA
- sodA: enables, IBA; IEA; ISS; ISS PMID:11094151
